Organism: Macaca mulatta
Source: Gene Ontology annotations
Aspect: cellular component
Evidence codes: IBA biological aspect of ancestor; IEA electronic annotation

Genes annotated directly (4):
- CASP12 (caspase 12): part of, IBA
- LOC706568 (caspase-1): part of, IBA
- NAIP (NLR family apoptosis inhibitory protein): part of, IBA
- NLRC4 (NLR family CARD domain containing 4): part of, IEA

GO term: IPAF inflammasome complex
An inflammasome complex that consists of three components, IPAF, NAIP and caspase-1, and includes among its functions the sensing of flagellin derived from Legionella pneumophila, Salmonella typhimurium, Pseudomonas aeruginosa and Shigella flexneri.
Identifier: GO:0072557
Parent terms: is a canonical inflammasome complex
